Organism: Homo sapiens
Source: Rat Genome Database disease ontology annotations
Evidence codes: EXP inferred from experiment; IAGP association of genotype and phenotype

Genes annotated directly (10):
- CTCF (CCCTC-binding factor): EXP from CTD PMID:24056718; IAGP from ClinVar PMID:27993330
- DCAF7 (DDB1 and CUL4 associated factor 7): EXP from CTD PMID:24056718
- EZH2 (enhancer of zeste 2 polycomb repressive complex 2 subunit): EXP from CTD PMID:24056718
- GATA1 (GATA binding protein 1): IAGP PMID:14636651; IAGP from ClinVar PMID:16783379; IAGP from ClinVar PMID:27993330
- JAK1 (Janus kinase 1): IAGP from ClinVar PMID:27993330
- KANSL1 (KAT8 regulatory NSL complex subunit 1): EXP from CTD PMID:24056718
- NRAS (NRAS proto-oncogene, GTPase): EXP from CTD PMID:24056718; IAGP from ClinVar PMID:17332249
- RAD21 (RAD21 cohesin complex component): EXP from CTD PMID:24056718; IAGP from ClinVar PMID:27993330
- STAG2 (STAG2 cohesin complex component): EXP from CTD PMID:24056718
- TP53 (tumor protein p53): EXP from CTD PMID:24056718

Disease: myeloid leukemia associated with Down Syndrome
An acute megakaryocytic leukemia occurring in children with Down syndrome and that has material basis in mutation in the GATA1 gene.
Identifier: DOID:0080798
Synonyms: ACUTE MEGAKARYOBLASTIC LEUKEMIA IN DOWN SYNDROME; megakaryoblastic leukemia of Down syndrome
Parent terms: is a Down syndrome; is a syndrome; is a acute megakaryocytic leukemia
